Organism: Homo sapiens
Source: Enrichr library OMIM Disease
Set type: genes associated with a disease
Resource: http://www.omim.org/downloads

Genes (13):
- EYA1 (EYA transcriptional coactivator and phosphatase 1)
- BMPR1B (bone morphogenetic protein receptor type 1B)
- DNMT3B (DNA methyltransferase 3 beta)
- RBBP8 (RB binding protein 8, endonuclease)
- GLI2 (GLI family zinc finger 2)
- HOXD13 (homeobox D13)
- TWIST1 (twist family bHLH transcription factor 1)
- MMP19 (matrix metallopeptidase 19)
- RUNX2 (RUNX family transcription factor 2)
- FOXC1 (forkhead box C1)
- SLC29A3 (solute carrier family 29 member 3)
- VSX1 (visual system homeobox 1)
- FOLR1 (folate receptor alpha)

Gene list: anomalies
